# negative regulation of Ras protein signal transduction

Organism: Mus musculus
Source: miEAA, miRPathDB GO Biological process mature

microRNAs (2):
- mmu-miR-142a-5p
- mmu-miR-186-5p
